GO Molecular Function Annotations 2025
Organism: Homo sapiens
Source: Harmonizome
curated annotations of genes with molecular functions

D4 dopamine receptor binding: CLIC6
  Interacting selectively and non-covalently with a D4 dopamine receptor. (Gene Ontology, GO_0031751)
interleukin-22 receptor binding: IL22
  Interacting selectively and non-covalently with the interleukin-22 receptor. (Gene Ontology, GO_0045518)
D-ribulose-phosphate 3-epimerase activity: RPE, RPEL1
ICAM-3 receptor activity: CLEC4M, ITGAL, ITGB2
  Combining with ICAM-3, intercellular adhesion molecule 3, and transmitting the signal from one side of the membrane to the other to initiate a change in cell activity. ICAM-3, or CD50, are constitutively expressed on monocytes, granulocytes and lymphocytes; on physiological stimulation, they become transiently phosphorylated on serine residues. (Gene Ontology, GO_0030369)
GDP-Man:Man2GlcNAc2-PP-dolichol alpha-1,6-mannosyltransferase activity: ALG2
orexin receptor activity: CD200R1, HCRTR1
  Combining with orexin to initiate a change in cell activity. (Gene Ontology, GO_0016499)
glycylpeptide N-tetradecanoyltransferase activity: NMT1, NMT2
  Catalysis of the reaction: tetradecanoyl-CoA + glycyl-peptide = CoA + N-tetradecanoylglycyl-peptide. (Gene Ontology, GO_0004379)
phlorizin hydrolase activity: LCT
inositol pentakisphosphate kinase activity: IPPK
5-hydroxy-L-tryptophan decarboxylase activity: DDC
proline racemase activity: L3HYPDH
  Catalysis of the reaction: L-proline = D-proline. (Gene Ontology, GO_0018112)
arylamine N-acetyltransferase activity: SLC38A1, SLC38A3
  Catalysis of the reaction: acetyl-CoA + an arylamine = CoA + an N-acetylarylamine. (Gene Ontology, GO_0004060)
nicotinate-nucleotide adenylyltransferase activity: ABL1, NMNAT1, NMNAT2, NMNAT3
  Catalysis of the reaction: ATP + nicotinate ribonucleotide = diphosphate + deamido-NAD+. (Gene Ontology, GO_0004515)
pyrroline-5-carboxylate reductase activity: NOXRED1, PYCR1, PYCR2, PYCR3
  Catalysis of the reaction: L-proline + NADP+ = 1-pyrroline-5-carboxylate + NADPH + H+. (Gene Ontology, GO_0004735)
squalene synthase [NAD(P)H] activity: FDFT1
tRNA 2'-O-methyltransferase activity: FTSJ1
inositol oxygenase activity: MIOX
  Catalysis of the reaction: myo-inositol + O(2) = D-glucuronate + H(2)O + H(+). (Gene Ontology, GO_0050113)
acetyl-CoA hydrolase activity: ACOT12, ACOT8, ACOT9
  Catalysis of the reaction: acetyl-CoA + H(2)O = acetate + CoA + H(+). (Gene Ontology, GO_0003986)
dTMP kinase activity: CMPK2, DTYMK
snoRNP binding: NOPCHAP1
parathyroid hormone receptor activity: PTH1R, PTH2R
  Combining with parathyroid hormone to initiate a change in cell activity. (Gene Ontology, GO_0004991)
Roundabout binding: LGR6, MYO9B, SLIT2, SLIT3, TGFB1I1
  Interacting selectively and non-covalently with the Roundabout (ROBO) receptor, a transmembrane receptor. (Gene Ontology, GO_0048495)
carbohydrate response element binding: MLXIPL
  Interacting selectively and non-covalently with the carbohydrate response element (ChoRE) found in the promoters of genes whose expression is regulated in response to carbohydrates, such as the triglyceride synthesis genes. (Gene Ontology, GO_0035538)
uridylyltransferase activity: GALT, TUT1, TUT4, TUT7, UAP1, UAP1L1
  Catalysis of the transfer of an uridylyl group to an acceptor. (Gene Ontology, GO_0070569)
tRNA (uracil(54)-C5)-methyltransferase activity, S-adenosyl methionine-dependent: TRMT2A, TRMT2B
galactoside 2-alpha-L-fucosyltransferase activity: FUT1, FUT2
  Catalysis of the reaction: GDP-L-fucose + beta-D-galactosyl-R = GDP + alpha-L-fucosyl-(1,2)-beta-D-galactosyl-R. (Gene Ontology, GO_0008107)
four-way junction helicase activity: BLM, FANCM, RECQL, RECQL4, RECQL5, WRN
  Catalysis of the unwinding of the DNA helix of DNA containing four-way junctions, including Holliday junctions. (Gene Ontology, GO_0009378)
alpha-amino-acid esterase activity: BPHL
vitamin-K-epoxide reductase (warfarin-sensitive) activity: VKORC1, VKORC1L1
  Catalysis of the reaction: 2-methyl-3-phytyl-1,4-naphthoquinone + oxidized dithiothreitol + H2O = 2,3-epoxy-2,3-dihydro-2-methyl-3-phytyl-1,4-naphthoquinone + 1,4-dithiothreitol. (Gene Ontology, GO_0047057)
decanoate-CoA ligase activity: ACSM1, ACSM4
